Organism: Macaca mulatta
Source: Gene Ontology annotations
Aspect: biological process
Evidence codes: IEA electronic annotation

Genes annotated directly: involved in, IEA (5):
AFAP1L2, CD47, IL17F, MAPKAPK2, TREM2

Further genes annotated to more specific terms (95):
AGER, AIF1, APP, ARHGEF2, ARRB1, ARRB2, BPI, C1QTNF3, C1QTNF4, C5AR2, CARD9, CD74, CLEC7A, CYBA, DHX35, DHX9, ELF4, EREG, F2R, F2RL1, F6W2A6, FOXJ1, GAS6, GBA1, GHSR,
HAVCR2, HMGB1, HSPD1, HYAL2, IFNG, IL10, IL16, IL17A, IL17D, IL17RA, IL17RC, IL1B, IL1RAP, IL27RA, IL6, IL6R, INAVA, IRAK3, ISL1, LAPTM5, LBP, LEP, LILRA5, LOC693438, LPL,
MAPK13, MAVS, MYD88, NCKAP1L, NLRC3, NLRP10, NLRP12, NMB, NMBR, NOD2, NOS2, NR1H4, ORM1, PLCG2, POU2AF1, POU2F2, PTPN22, PTPN6, PYCARD, RAB7B, RIGI, RIPK2, SCIMP, SELENOK, SETD4,
SLAMF1, SOCS5, SPHK2, SYK, SYT11, TGFB1, TIRAP, TLR1, TLR2, TLR3, TLR4, TLR7, TLR8, TLR9, TNF, TNFAIP3, TNFSF4, TRPV4, WNT5A, ZC3H12A

GO term: regulation of interleukin-6 production
Any process that modulates the frequency, rate, or extent of interleukin-6 production.
Identifier: GO:0032675
Synonyms: regulation of IL-6 production
Parent terms: is a regulation of cytokine production
Regulates: regulates interleukin-6 production
Child terms with annotated genes: negative regulation of interleukin-6 production (30); positive regulation of interleukin-6 production (68)
